Transcription factor: ZNF536 (zinc finger protein 536)
Species: Homo sapiens
Database: ChEA3 tissue library, urinary
Content: genes co-expressed with the factor in samples of this tissue

Co-expressed genes (300):
URB2, INSM1, AC093698.1, KIF26A, CTD-2375G15.1, HRK, MAPK8IP2, RPL4P5, PHB1P11, MNX1, NPM1P14, FCGR2A, FSCN1P1, ISL2, AC002069.5, NPTX1, RP11-578F21.10, SMIM45, EPHA8, LRFN1, NBPF17P, TUBB8P4, YY1, LRP3, PBX2P1,
RP5-1107A17.2, RP11-627K11.1, CTB-88F18.2, TLX3, LMTK2, GAPDHP2, TMEM105, ETF1P1, RP11-424C20.2, FOXB1, EEF1GP5, RPS26P28, TUBBP1, RPL27AP5, FKBP4P6, EEF1A1P8, CTD-2571E19.3, HSP90AA2P, FEM1AP2, RPSAP46, AC003006.7, TCAF1P1, AC037459.4, GJC2, SLC25A1P3,
SCAND3, SOCS7, RP3-347M6.2, RPL9P18, RPL3P8, RP11-2C24.5, RP11-12D5.5, AJM1, EEF1A1P2, H2AC3P, LHFPL4, RGS9BP, RP11-90H3.1, ZNF598, NXT1P1, ELK2AP, SETP14, RP11-710M11.1, FMR1, GBP1P1, AC009299.5, PKNOX2, PHB1P3, RP11-254A17.1, ZNF282,
HMX1, RPSAP4, PKD1P6, RCC2P7, EIF4A1P7, ZNF574, KIF4B, PRELID3BP6, AC003002.4, HASPIN, LMTK1, CTB-33G10.1, RP11-125H8.1, METTL8P1, RPL7P54, NOP56, NF1P5, GJD2, KLHL11, FAM90A14, NBPF25P, NOXO1, ZNF703, ADIPOR1P2, TLX1,
KCTD15, RPSAP2, RP11-144L1.8, ZXDA, SDK2, RP11-476M19.1, ACTBP8, RPS2P6, ATP1A3, RP11-206P5.2, RBM20, RP11-293B20.2, AP000354.2, KBTBD6, KMT2B, RPS7P1, SLC35F1, HMGB2P1, MBD3, PPP1R26P1, DNAJB5P1, PKDREJ, RP11-889L3.1, ESRRAP1, BICC1,
TBPL2, FOXO3B, ERICH3, RP3-337H4.6, SUV39H1, SKOR1, LSM11, CCDC166, YAP1P1, RP11-395C17.1, HNRNPCP6, RP11-454K7.2, EIF4A1P1, GBX2, PAICSP6, AC103564.6, HSPA8P8, TWNK, ZC3H4, CNNM1, RNPS1P1, RSPH6A, PROB1, SLC30A10, RPS2P48,
NLE1, RP11-261C10.8, BSN, P2RY11, RPL7AP73, MAP3K10, BAK1P2, NTN3, RP11-289I10.2, TUBBP10, RP11-335F8.2, FOXE3, FKRP, XRCC6P5, KRT8P7, RP11-545M17.3, TNRC18P3, RP11-41L14.1, BCOR, ABHD17AP5, RP11-561B11.1, TUBB8P8, GTF3C4, HSP90AA4P, CBX6,
PRR18, RPL6P27, GNG13, AC006538.4, NOC2LP2, RP11-778D9.4, CSNK1G2P1, RP11-528A10.1, AC012354.8, E2F2, HERC2P10, KCNJ4, GSC2, DGKZP1, CEP57L1P1, RPL7AP30, NKX2-4, RP11-278L15.6, FAM90A5, CASKIN1, SCAF1, MIEF1, SP9, FASTK, RAB39A,
GGN, RP11-621H8.2, GTPBP3, FNDC8, CICP9, EEF1A1P9, SPEN, ZIC2, ZC3H11B, LINC02693, RASL10B, RP11-69M1.3, ADNP2, CDC20P1, ZNF646, SPHAR, DPF1, JPH1, PARP1P1, XRCC3, KRT18P17, XRCC6P2, ZNF687, FOXI3, WBP1LP6,
RPS2P45, ZBED4, FAXC, RP11-227D13.2, RP11-14K2.1, DUS3L, PCDHA14, POMK, RPS4XP8, PRRC2A, SKI, RP1-309K20.6, HMGB1P48, RNF169, RP1-232L24.4, BTF3P4, CICP20, VRK3, ADAM29, CAPN15, TMEM200C, KSR1P1, CDC42SE1, DHX37, TAF5L,
LRRC47, BEND4, RBM12B, CTC-559E9.12, TIGD5, RGMB, GDF1, KCNJ11, CHCHD2P6, E2F1, UPF3AP1, FOXK1, WIZP1, ARHGDIA, EEF1A1P30, SBF1, FOXD1, MKNK2P1, FOXD3, RPL13AP25, CICP5, RP11-439L8.2, JPH3, FOXR1, ADAM11,
TBL3, IMPDH1P4, RPL7AP11, RPL5P1, MKRN4P, TASL, KCNC1, RP11-274J2.1, ASPNAT, CERS1, IGSF9B, POU5F1P2, GEMIN4, NOC2L, ZNF142, MAPK6P4, KRT18P38, SLC2A3P1, CHCHD2P11, CCNL1, ESPL1, HNRNPFP1, MYCLP2, FZD9, RP11-536P16.5
